# midbrain (part 2 of 5)

Organism: Danio rerio
Source: Alliance of Genome Resources curated wild-type expression
Aspect: zebrafish anatomy
Further genes annotated only to more specific terms: 1010

The brain region between the forebrain anteriorly and the hindbrain posteriorly, including the tectum dorsally and the midbrain tegmentum ventrally.

Genes expressed here, continued:
- lrrc3: (Larval:Day 5, RNA in situ)
- ywhae1: (Segmentation:14-19 somites, RNA in situ) PMID:17127101
- aacs: (Larval:Day 5, RNA in situ); (Pharyngula:High-pec, RNA in situ); 1 more
- neflb: (Hatching:Long-pec, RNA in situ) PMID:37416774; (Larval:Protruding-mouth, RNA in situ) PMID:37416774
- tyw5: (Pharyngula:High-pec, RNA in situ); (Segmentation:20-25 somites, RNA in situ); 6 more
- fabp4a: (Pharyngula:Prim-5, RNA in situ); (Segmentation:26+ somites, RNA in situ); 1 more
- klc4: (Pharyngula:Prim-5, RNA in situ) PMID:36222498
- hmgb1b: (Pharyngula:Prim-25, RNA in situ); (Hatching:Long-pec, RNA in situ); 1 more
- spry1: (Adult, RNA in situ) PMID:18666124
- ssb: (Segmentation:20-25 somites, RNA in situ); (Segmentation:14-19 somites, RNA in situ); 2 more
- dctpp1: (Pharyngula:Prim-5, RNA in situ); (Segmentation:14-19 somites, RNA in situ); 2 more
- wu:fq19e02: (Pharyngula:Prim-25, RNA in situ); (Hatching:Long-pec, RNA in situ)
- gabra6b: (Larval:Day 5, RNA in situ) PMID:33737538
- melk: (Pharyngula:Prim-5, RNA in situ) PMID:16024803
- ldha: (Segmentation:26+ somites, RNA in situ); (Pharyngula:Prim-15, RNA in situ); 3 more
- lmx1ba: (Segmentation:10-13 somites, RNA in situ) PMID:15944182; (Pharyngula:Prim-5, RNA in situ) PMID:15944182; 1 more
- rrn3 (RRN3 homolog, RNA polymerase I transcription factor): (Segmentation:14-19 somites, RNA in situ)
- trmt2a: (Segmentation:20-25 somites, RNA in situ); (Pharyngula:Prim-5, RNA in situ); 2 more
- klf8: (Pharyngula:Prim-15, RNA in situ) PMID:25528982; (Pharyngula:Prim-5, RNA in situ) PMID:25528982
- igdcc4: (Pharyngula:Prim-25, RNA in situ); (Segmentation:20-25 somites, RNA in situ); 3 more
- smad6b: (Segmentation:20-25 somites, RNA in situ); (Pharyngula:Prim-5, RNA in situ); 5 more
- cdx1b: (Segmentation:14-19 somites, RNA in situ) PMID:18234726; (Segmentation:20-25 somites, RNA in situ) PMID:18234726
- gabrr3a: (Larval:Day 5, RNA in situ) PMID:33737538
- slitrk4: (Hatching:Long-pec, RNA in situ) PMID:24123428
- pou3f3a: (Pharyngula:Prim-25, RNA in situ); (Segmentation:20-25 somites, RNA in situ); 7 more
- rab5aa: (Pharyngula:Prim-5, RNA in situ) PMID:25478908
- shank3a: (Hatching:Long-pec, RNA in situ) PMID:25882707
- rrs1: (Segmentation:26+ somites, RNA in situ); (Segmentation:20-25 somites, RNA in situ); 4 more
- chrdl2: (Pharyngula:Prim-5, RNA in situ) PMID:20226780; (Hatching:Long-pec, RNA in situ) PMID:20226780
- syn1: (Pharyngula:Prim-5, RNA in situ) PMID:25239370
- ackr3b: (Pharyngula:Prim-25, RNA in situ); (Segmentation:26+ somites, RNA in situ); 6 more
- elfn1b: (Larval:Day 5, RNA in situ)
- rars1: (Segmentation:20-25 somites, RNA in situ); (Segmentation:14-19 somites, RNA in situ); 2 more
- msh6: (Pharyngula:Prim-25, RNA in situ); (Hatching:Long-pec, RNA in situ); 2 more
- ccdc3b: (Hatching:Long-pec, RNA in situ); (Pharyngula:High-pec, RNA in situ)
- fgf19 (fibroblast growth factor 19): (Segmentation:10-13 somites, RNA in situ) PMID:16256099; (Segmentation:20-25 somites, RNA in situ) PMID:16256099; 1 more
- myca: (Segmentation:14-19 somites, RNA in situ)
- sema6bb: (Pharyngula:Prim-5, RNA in situ) PMID:22330030; (Hatching:Long-pec, RNA in situ) PMID:22330030; 1 more
- capn5a: (Segmentation:14-19 somites, RNA in situ) PMID:30029251
- chd7: (Pharyngula:Prim-5, RNA in situ) PMID:21901784; (Pharyngula:Prim-5, RNA in situ) PMID:22363697; 1 more
- pik3c2a: (Pharyngula:Prim-15, RNA in situ); (Pharyngula:Prim-25, RNA in situ)
- ptbp1b: (Pharyngula:Prim-5, RNA in situ)
- dlg4b: (Hatching:Pec-fin, RNA in situ) PMID:15660367
- dap3: (Segmentation:14-19 somites, RNA in situ)
- slc12a4: (Segmentation:14-19 somites, RNA in situ)
- emilin1a: (Segmentation:14-19 somites, RNA in situ); (Segmentation:14-19 somites, RNA in situ) PMID:18095348
- hk1: (Pharyngula:Prim-15, RNA in situ); (Pharyngula:High-pec, RNA in situ); 2 more
- col2a1b: (Hatching:Long-pec, RNA in situ) PMID:21420398
- tac3b (tachykinin precursor 3b): (Adult, RT-PCR) PMID:22689988
- lingo3a: (Hatching:Long-pec, RNA in situ); (Pharyngula:High-pec, RNA in situ)
- pcdh19: (Segmentation:20-25 somites, RNA in situ) PMID:19615992; (Pharyngula:Prim-15, RNA in situ) PMID:19615992; 4 more
- cbfa2t2 (CBFA2/RUNX1 partner transcriptional co-repressor 2): (Segmentation:14-19 somites, RNA in situ)
- glo1: (Segmentation:14-19 somites, RNA in situ)
- flrt3: (Pharyngula:Prim-5, RNA in situ) PMID:20525357; (Pharyngula:Prim-5, immunohistochemistry) PMID:20525357
- chsy3: (Larval:Protruding-mouth, RNA in situ) PMID:23703795
- ca2: (Hatching:Long-pec, RNA in situ); (Pharyngula:High-pec, RNA in situ)
- sb:cb951: (Segmentation:20-25 somites, RNA in situ); (Pharyngula:Prim-5, RNA in situ); 6 more
- fam50a: (Hatching:Long-pec, RNA in situ) PMID:32703943; (Larval:Protruding-mouth, RNA in situ) PMID:32703943; 2 more
- ndufa9a: (Segmentation:14-19 somites, RNA in situ)
- wu:fj84e08: (Segmentation:14-19 somites, RNA in situ)
- maptb: (Segmentation:14-19 somites, RNA in situ) PMID:19584432
- piwil1: (Pharyngula:Prim-25, RNA in situ) PMID:14516689; (Pharyngula:Prim-5, RNA in situ) PMID:14516689
- col15a1b: (Pharyngula:High-pec, RNA in situ); (Hatching:Long-pec, RNA in situ); 5 more
- wu:fb74g02: (Pharyngula:Prim-25, RNA in situ); (Hatching:Long-pec, RNA in situ)
- dpysl2b: (Segmentation:14-19 somites, RNA in situ) PMID:15922676
- sema3h: (Pharyngula:Prim-5, RNA in situ) PMID:15939377; (Pharyngula:Prim-25, RNA in situ) PMID:15939377; 3 more
- klf6b: (Pharyngula:Prim-25, RNA in situ) PMID:26015096; (Pharyngula:Prim-5, RNA in situ) PMID:26015096
- sb:cb597: (Segmentation:14-19 somites, RNA in situ)
- pin1: (Adult, immunohistochemistry) PMID:28426725
- prkacba: (Larval:Protruding-mouth, RNA in situ) PMID:30468770
- eif4e2: (Hatching:Long-pec, RNA in situ) PMID:30902983
- tph2: (Hatching:Long-pec, RNA in situ); (Pharyngula:Prim-25, RNA in situ); 1 more
- gclc: (Pharyngula:Prim-5, RNA in situ); (Segmentation:20-25 somites, RNA in situ); 2 more
- pkd1b: (Pharyngula:Prim-5, RNA in situ) PMID:28271061
- rarab: (Hatching:Long-pec, RNA in situ) PMID:16455309
- irx2a: (Hatching:Long-pec, RNA in situ) PMID:16217788; (Hatching:Long-pec, RNA in situ); 12 more
- sulf2a (sulfatase 2a): (Segmentation:14-19 somites, RNA in situ) PMID:20981828; (Segmentation:20-25 somites, RNA in situ) PMID:20981828
- aimp2: (Segmentation:14-19 somites, RNA in situ)
- iqce: (Hatching:Long-pec, RNA in situ) PMID:31549751
- rxfp2l: (Pharyngula:High-pec, RNA in situ); (Pharyngula:Prim-25, RNA in situ); 2 more
- pbdc1: (Segmentation:14-19 somites, RNA in situ)
- gad1b: (Pharyngula:Prim-5, RNA in situ) PMID:29124181; (Pharyngula:Prim-5, RNA in situ) PMID:17088561; 6 more
- rfc2: (Hatching:Long-pec, RNA in situ) PMID:39368701
- bgnb: (Larval:Day 5, RNA in situ); (Pharyngula:High-pec, RNA in situ); 1 more
- wif1: (Pharyngula:Prim-15, RNA in situ); (Pharyngula:Prim-25, RNA in situ) PMID:22008465; 9 more
- timm50: (Segmentation:14-19 somites, RNA in situ); (Pharyngula:Prim-5, RNA in situ); 2 more
- wu:fb19a03: (Hatching:Long-pec, RNA in situ); (Larval:Protruding-mouth, RNA in situ)
- atp1b2a: (Larval:Day 5, RNA in situ); (Hatching:Long-pec, RNA in situ); 2 more
- rprm3: (Larval:Protruding-mouth, RNA in situ) PMID:28562620
- atp5pd: (Pharyngula:Prim-15, RNA in situ); (Pharyngula:Prim-25, RNA in situ); 3 more
- cfdp1: (Larval:Day 5, RNA in situ) PMID:29107067; (Larval:Day 4, RNA in situ) PMID:29107067; 2 more
- rpf2: (Segmentation:14-19 somites, RNA in situ)
- wnt3: (Segmentation:14-19 somites, RNA in situ) PMID:29289755; (Segmentation:14-19 somites, RNA in situ) PMID:19452545; 5 more
- atf5a: (Hatching:Long-pec, RNA in situ) PMID:32663618; (Larval:Day 4, RNA in situ) PMID:35226401; 5 more
- vamp1b: (Hatching:Long-pec, RNA in situ); (Pharyngula:High-pec, RNA in situ)
- sema6ba: (Hatching:Long-pec, RNA in situ) PMID:22330030
- irx1a: (Pharyngula:Prim-5, RNA in situ) PMID:21556064; (Pharyngula:Prim-5, RNA in situ) PMID:16217788; 6 more
- duox: (Pharyngula:Prim-5, RNA in situ) PMID:26662995; (Pharyngula:Prim-25, RNA in situ) PMID:26662995; 1 more
- tac1: (Pharyngula:Prim-15, RNA in situ) PMID:23528978; (Pharyngula:Prim-5, RNA in situ) PMID:23528978; 3 more
- polr1c: (Pharyngula:Prim-25, RNA in situ); (Segmentation:14-19 somites, RNA in situ); 6 more
- bicra: (Segmentation:14-19 somites, RNA in situ)
- sall3a (spalt-like transcription factor 3a): (Pharyngula:Prim-5, RNA in situ) PMID:38850245; (Segmentation:26+ somites, RNA in situ) PMID:12590351
- ebf2: (Segmentation:10-13 somites, RNA in situ) PMID:9784615; (Pharyngula:Prim-5, RNA in situ) PMID:9784615; 1 more
- cfap161: (Segmentation:14-19 somites, RNA in situ); (Pharyngula:Prim-15, RNA in situ); 4 more
- pbxip1b: (Segmentation:14-19 somites, RNA in situ)
- clstn3: (Pharyngula:Prim-5, RNA in situ) PMID:25463516; (Hatching:Long-pec, RNA in situ) PMID:25463516
- disc1 (DISC1 scaffold protein): (Pharyngula:Prim-5, RNA in situ) PMID:18996920
- camk2b1: (Hatching:Long-pec, RNA in situ) PMID:17103413; (Larval:Protruding-mouth, RNA in situ) PMID:17103413
- fmnl1a (formin like 1a): (Pharyngula:Prim-5, RNA in situ) PMID:23072729; (Hatching:Long-pec, RNA in situ) PMID:23072729
- dnmt3bb.1: (Pharyngula:Prim-5, RNA in situ); (Segmentation:20-25 somites, RNA in situ); 2 more
- plcxd3: (Hatching:Long-pec, RNA in situ); (Larval:Protruding-mouth, RNA in situ); 2 more
- pank2: (Pharyngula:Prim-5, RNA in situ) PMID:26476142; (Hatching:Long-pec, RNA in situ) PMID:26476142
- plxna4: (Hatching:Long-pec, RNA in situ) PMID:37283310; (Pharyngula:Prim-25, RNA in situ) PMID:37283310; 2 more
- tktb: (Pharyngula:Prim-25, RNA in situ); (Segmentation:14-19 somites, RNA in situ)
- ntn1b: (Hatching:Pec-fin, RNA in situ) PMID:15677724; (Segmentation:10-13 somites, RNA in situ) PMID:9152007; 2 more
- gabrr2a: (Larval:Day 5, RNA in situ) PMID:33737538
- mctp1b: (Pharyngula:Prim-5, RNA in situ) PMID:32001375
- dtnba: (Segmentation:14-19 somites, RNA in situ)
- ccnb1: (Larval:Protruding-mouth, RNA in situ); (Segmentation:14-19 somites, RNA in situ) PMID:19470582
- etv5a: (Hatching:Long-pec, RNA in situ); (Pharyngula:High-pec, RNA in situ)
- mapk1: (Segmentation:26+ somites, RNA in situ); (Larval:Day 5, RNA in situ); 3 more
- wnt10a (wingless-type MMTV integration site family, member 10a): (Pharyngula:Prim-15, RNA in situ) PMID:8330668
- rhot2: (Hatching:Long-pec, RNA in situ) PMID:26482085
- insm1a: (Segmentation:10-13 somites, RNA in situ) PMID:16487754
- dot1l: (Hatching:Long-pec, RNA in situ) PMID:21103407
- rbpja: (Hatching:Long-pec, RNA in situ) PMID:28542524; (Larval:Protruding-mouth, RNA in situ) PMID:28542524
- ddx21: (Segmentation:14-19 somites, RNA in situ)
- ptpra: (Pharyngula:Prim-5, RNA in situ) PMID:11731262
- jak2a: (Hatching:Pec-fin, RNA in situ) PMID:10515866; (Pharyngula:Prim-25, RNA in situ) PMID:10515866
- pth2: (Segmentation:20-25 somites, RNA in situ) PMID:21880859; (Pharyngula:Prim-5, RNA in situ) PMID:21880859; 2 more
- dact3b (dishevelled binding antagonist of beta catenin 3b): (Pharyngula:Prim-25, RNA in situ) PMID:25266145
- tfap2b: (Hatching:Long-pec, RNA in situ) PMID:15944192
- sb:cb592 (sb:cb592): (Pharyngula:Prim-15, RNA in situ); (Pharyngula:Prim-25, RNA in situ); 2 more
- tenm2a: (Hatching:Long-pec, RNA in situ) PMID:30914911; (Larval:Day 5, RNA in situ) PMID:30914911; 2 more
- csnk1a1: (Hatching:Long-pec, RNA in situ) PMID:18064361
- adh5: (Hatching:Long-pec, RNA in situ) PMID:12622732
- cnp: (Segmentation:14-19 somites, RNA in situ)
- rab2a: (Pharyngula:Prim-5, RNA in situ); (Segmentation:20-25 somites, RNA in situ); 1 more
- mcmbp: (Hatching:Long-pec, RNA in situ); (Segmentation:26+ somites, RNA in situ); 5 more
- hs3st3b1a: (Pharyngula:Prim-25, RNA in situ) PMID:17075882; (Segmentation:14-19 somites, RNA in situ) PMID:17075882
- foxn4: (Segmentation:10-13 somites, RNA in situ) PMID:15464224; (Segmentation:26+ somites, RNA in situ) PMID:15464224; 2 more
- tshz3a: (Segmentation:20-25 somites, RNA in situ) PMID:21714061; (Segmentation:14-19 somites, RNA in situ) PMID:21714061
- ewsr1b: (Larval:Protruding-mouth, RNA in situ) PMID:30165106; (Larval:Day 4, RNA in situ) PMID:30165106; 1 more
- sb:cb439: (Segmentation:14-19 somites, RNA in situ)
- ptprn2l: (Segmentation:14-19 somites, RNA in situ)
- rnf152: (Pharyngula:Prim-5, RNA in situ) PMID:29276941
- cnga2a: (Larval:Days 7-13, immunohistochemistry) PMID:19778592
- xpo4 (exportin 4): (Segmentation:14-19 somites, RNA in situ)
- sema6cb: (Hatching:Long-pec, RNA in situ) PMID:21094219; (Larval:Protruding-mouth, RNA in situ) PMID:21094219
- fgf16: (Segmentation:14-19 somites, RNA in situ) PMID:25357195; (Pharyngula:Prim-25, RNA in situ) PMID:25357195; 1 more
- mylipa: (Hatching:Long-pec, RNA in situ); (Pharyngula:High-pec, RNA in situ); 1 more
- shha (sonic hedgehog signaling molecule a): (Pharyngula:Prim-5, RNA in situ) PMID:19840756; (Pharyngula:Prim-15, RNA in situ) PMID:7600991; 16 more
- lfng: (Pharyngula:Prim-5, RNA in situ); (Segmentation:14-19 somites, RNA in situ)
- her8a: (Segmentation:10-13 somites, RNA in situ) PMID:21586122; (Pharyngula:Prim-15, RNA in situ); 2 more
- fadd (Fas associated via death domain): (Pharyngula:Prim-25, RNA in situ) PMID:17656375
- sox19b: (Segmentation:20-25 somites, RNA in situ); (Segmentation:26+ somites, RNA in situ); 4 more
- pcsk1nl: (Pharyngula:Prim-5, RNA in situ) PMID:19166982; (Larval:Protruding-mouth, RNA in situ) PMID:19166982; 1 more
- slc38a9: (Hatching:Long-pec, RNA in situ) PMID:35457018
- ache: (Pharyngula:High-pec, RNA in situ); (Hatching:Long-pec, RNA in situ)
- masp1: (Hatching:Long-pec, RNA in situ) PMID:28258200
- rorca: (Segmentation:14-19 somites, RNA in situ)
- aldoaa: (Pharyngula:Prim-25, RNA in situ); (Hatching:Long-pec, RNA in situ); 1 more
- npffr1l1: (Adult, RT-PCR) PMID:33485851
- rtn4b: (Pharyngula:Prim-5, RNA in situ) PMID:24755266; (Hatching:Long-pec, RNA in situ) PMID:24755266; 1 more
- nop56: (Hatching:Long-pec, RNA in situ) PMID:24198278
- gabra2a: (Hatching:Long-pec, RNA in situ) PMID:29124181; (Larval:Protruding-mouth, RNA in situ) PMID:29124181; 2 more
- lrrk2: (Hatching:Long-pec, immunohistochemistry) PMID:27265751
- galnt8b.1: (Hatching:Long-pec, RNA in situ) PMID:25026003
- setx: (Hatching:Long-pec, RNA in situ) PMID:30165106
- hivep2a: (Hatching:Long-pec, RNA in situ); (Pharyngula:High-pec, RNA in situ)
- kars1: (Segmentation:14-19 somites, RNA in situ) PMID:34172899; (Segmentation:14-19 somites, RNA in situ)
- aplp2: (Pharyngula:Prim-25, RNA in situ) PMID:22275008
- ctps1a: (Segmentation:14-19 somites, RNA in situ)
- lmo3: (Segmentation:14-19 somites, RNA in situ)
- ptp4a3a: (Pharyngula:Prim-25, RNA in situ) PMID:23641863
- atp1b3b: (Larval:Protruding-mouth, RNA in situ)
- lbx1b: (Pharyngula:High-pec, RNA in situ); (Hatching:Long-pec, RNA in situ)
- lingo1b: (Pharyngula:Prim-5, RNA in situ) PMID:24466042; (Larval:Day 4, RNA in situ) PMID:24466042; 3 more
- mfn2: (Pharyngula:Prim-5, RNA in situ) PMID:20951042
- yaf2: (Pharyngula:Prim-5, RNA in situ) PMID:16891308; (Hatching:Long-pec, RNA in situ) PMID:16891308
- rprmb: (Pharyngula:Prim-25, RNA in situ); (Pharyngula:Prim-15, RNA in situ)
- tacc2: (Segmentation:14-19 somites, RNA in situ)
- slc18a3b: (Hatching:Long-pec, RNA in situ) PMID:32948826
- tp53inp1 (tumor protein p53 inducible nuclear protein 1): (Segmentation:14-19 somites, RNA in situ)
- sacs: (Pharyngula:Prim-5, RNA in situ) PMID:23280630
- prom1a: (Adult, RNA in situ) PMID:23723983
- fabp7a: (Segmentation:14-19 somites, RNA in situ)
- ddx27: (Segmentation:14-19 somites, RNA in situ)
- smarcd3b: (Segmentation:14-19 somites, RNA in situ) PMID:17210915
- tlr3: (Segmentation:26+ somites, RNA in situ) PMID:15829296
- pdlim5a (PDZ and LIM domain 5a): (Larval:Day 4, RNA in situ) PMID:17937393; (Hatching:Long-pec, RNA in situ) PMID:17937393; 1 more
- dyrk1aa: (Larval:Day 5, RNA in situ) PMID:34090874; (Pharyngula:Prim-5, RNA in situ) PMID:31043432; 2 more
- nrxn2a: (Hatching:Long-pec, RNA in situ) PMID:24218366; (Pharyngula:Prim-15, RNA in situ) PMID:24218366; 1 more
- ap1m3: (Pharyngula:Prim-5, RNA in situ) PMID:24123392
- smad9: (Pharyngula:Prim-25, RNA in situ); (Pharyngula:Prim-15, RNA in situ)
- mych: (Segmentation:10-13 somites, RNA in situ) PMID:18446220; (Larval:Protruding-mouth, RNA in situ) PMID:18446220; 1 more
- pcdh18b: (Pharyngula:High-pec, RNA in situ) PMID:18415941; (Segmentation:10-13 somites, RNA in situ) PMID:18415941; 1 more
- bhlhe40: (Larval:Day 4, RNA in situ) PMID:16678499; (Adult, RNA in situ) PMID:16678499; 3 more
- slc7a1a: (Pharyngula:Prim-5, RNA in situ) PMID:32980952; (Segmentation:10-13 somites, RNA in situ) PMID:32980952
- fgfr3: (Adult, RNA in situ) PMID:18666124; (Pharyngula:Prim-5, RNA in situ) PMID:23850987; 3 more
- fzd8a: (Segmentation:26+ somites, RNA in situ); (Pharyngula:Prim-5, RNA in situ); 2 more
- prickle2b: (Hatching:Long-pec, RNA in situ); (Pharyngula:High-pec, RNA in situ); 1 more
- aco2: (Pharyngula:Prim-25, RNA in situ); (Segmentation:26+ somites, RNA in situ); 3 more
- pax7a: (Pharyngula:Prim-5, RNA in situ) PMID:21115611; (Segmentation:14-19 somites, immunohistochemistry) PMID:17215296; 2 more
- ryr2a: (Pharyngula:Prim-5, RNA in situ) PMID:22168922; (Hatching:Long-pec, RNA in situ) PMID:22168922
- dpt: (Adult, RNA in situ) PMID:23266816
- cntfr: (Segmentation:20-25 somites, RNA in situ); (Segmentation:14-19 somites, RNA in situ); 4 more
- mapk8b: (Pharyngula:Prim-5, RNA in situ) PMID:16774848
- kank2: (Pharyngula:Prim-5, RNA in situ) PMID:27292017; (Hatching:Long-pec, RNA in situ) PMID:27292017
- rspo2: (Hatching:Long-pec, RNA in situ) PMID:33712657; (Pharyngula:Prim-5, RNA in situ) PMID:25448983
- sb:cb100: (Segmentation:14-19 somites, RNA in situ)
- kif15: (Segmentation:14-19 somites, RNA in situ); (Pharyngula:Prim-15, RNA in situ); 1 more
- nek1: (Hatching:Long-pec, RNA in situ) PMID:30165106
- pla2g6: (Segmentation:14-19 somites, RNA in situ) PMID:42196263
- adcyap1a: (Pharyngula:Prim-5, RNA in situ) PMID:12483690
- zmynd10: (Pharyngula:Prim-25, RNA in situ); (Pharyngula:Prim-15, RNA in situ)
- cdv3: (Segmentation:14-19 somites, RNA in situ)
- rnasel1 (ribonuclease like 1): (Pharyngula:Prim-5, RNA in situ) PMID:18852033
- zfpm2b: (Hatching:Long-pec, RNA in situ) PMID:16316643
- foxj1a: (Segmentation:10-13 somites, RNA in situ) PMID:27687975; (Larval:Day 4, RNA in situ) PMID:34610312
- dnah9: (Pharyngula:High-pec, RNA in situ); (Hatching:Long-pec, RNA in situ)
- gsna: (Pharyngula:Prim-25, RNA in situ); (Pharyngula:Prim-5, RNA in situ)
- tcf7l1a (transcription factor 7 like 1a): (Pharyngula:Prim-15, RNA in situ); (Pharyngula:Prim-25, RNA in situ)
- wu:fc57f07: (Hatching:Long-pec, RNA in situ); (Pharyngula:Prim-5, RNA in situ); 1 more
- zfhx4: (Pharyngula:Prim-25, RNA in situ); (Segmentation:20-25 somites, RNA in situ); 4 more
- zdhhc15b (zDHHC palmitoyltransferase 15b): (Hatching:Long-pec, RNA in situ) PMID:26095893; (Pharyngula:Prim-5, RNA in situ) PMID:26095893
- wdr46: (Segmentation:14-19 somites, RNA in situ)
- qki2: (Segmentation:26+ somites, RNA in situ); (Pharyngula:Prim-15, RNA in situ); 5 more
- ddit4: (Segmentation:14-19 somites, RNA in situ)
- pdlim1: (Hatching:Long-pec, RNA in situ) PMID:17045553
- vegfab (vascular endothelial growth factor Ab): (Hatching:Long-pec, RNA in situ) PMID:33517449
- cabin1: (Pharyngula:Prim-5, RNA in situ) PMID:20652955; (Hatching:Long-pec, RNA in situ) PMID:20652955
- cyp3c1: (Hatching:Long-pec, RNA in situ); (Pharyngula:High-pec, RNA in situ)
- tfb2m: (Segmentation:14-19 somites, RNA in situ)
- hspe1: (Segmentation:14-19 somites, RNA in situ)
- epha4b: (Pharyngula:Prim-5, RNA in situ)
- anpepb.1: (Larval:Days 7-13, RNA in situ)
- fgfbp3: (Hatching:Long-pec, RNA in situ) PMID:29551495; (Larval:Protruding-mouth, RNA in situ) PMID:29551495; 3 more
- eml2: (Segmentation:14-19 somites, RNA in situ); (Hatching:Long-pec, RNA in situ)
- im:7159100: (Pharyngula:High-pec, RNA in situ); (Hatching:Long-pec, RNA in situ)
- gabrp: (Larval:Day 5, RNA in situ) PMID:33737538
- anos1a: (Pharyngula:High-pec, RNA in situ); (Larval:Day 5, RNA in situ); 4 more
- lft2: (Segmentation:26+ somites, RNA in situ) PMID:20462968
- shox: (Hatching:Long-pec, RNA in situ) PMID:25483930
- epb41l3a: (Pharyngula:Prim-5, RNA in situ) PMID:30286167
- fanca: (Hatching:Long-pec, RNA in situ) PMID:19101574; (Larval:Protruding-mouth, RNA in situ) PMID:19101574; 1 more
- spred2b: (Adult, RNA in situ) PMID:27427471
- sash1a: (Larval:Protruding-mouth, RNA in situ) PMID:37741309; (Larval:Day 6, RNA in situ) PMID:26637167; 1 more
- jag1a: (Hatching:Long-pec, RNA in situ) PMID:15830385; (Hatching:Long-pec, RNA in situ); 7 more
- foxp4: (Pharyngula:Prim-5, RNA in situ)
- prtga: (Pharyngula:Prim-5, RNA in situ) PMID:16881056; (Pharyngula:Prim-15, RNA in situ) PMID:16881056
- myt1la: (Hatching:Long-pec, RNA in situ) PMID:25232846; (Larval:Protruding-mouth, RNA in situ) PMID:25232846; 1 more
- wu:fc24e06: (Pharyngula:Prim-25, RNA in situ); (Pharyngula:Prim-5, RNA in situ)
- htr1aa: (Larval:Day 6, RT-PCR) PMID:17761399
- qkib: (Segmentation:14-19 somites, RNA in situ) PMID:26727370; (Pharyngula:Prim-5, RNA in situ) PMID:26727370
- kiss2: (Larval:Days 7-13, RNA in situ) PMID:25529211
- barhl2: (Pharyngula:Prim-25, RNA in situ); (Hatching:Long-pec, RNA in situ); 2 more
- tcf7l2: (Hatching:Long-pec, RNA in situ) PMID:21103407; (Hatching:Long-pec, RNA in situ) PMID:12204269; 3 more
- mctp1a: (Pharyngula:Prim-5, RNA in situ) PMID:32001375
- smoc2: (Hatching:Long-pec, RNA in situ); (Hatching:Long-pec, RNA in situ) PMID:23559552; 6 more
- calb2a: (Segmentation:26+ somites, RNA in situ); (Segmentation:20-25 somites, RNA in situ); 3 more
- wu:cegs2586: (Segmentation:20-25 somites, RNA in situ); (Pharyngula:Prim-5, RNA in situ)
- brinp1: (Larval:Protruding-mouth, RNA in situ) PMID:25981450; (Hatching:Long-pec, RNA in situ) PMID:25981450
- fbl: (Segmentation:10-13 somites, RNA in situ) PMID:29477341; (Segmentation:14-19 somites, RNA in situ) PMID:29477341; 3 more
- foxp1b: (Segmentation:10-13 somites, RNA in situ) PMID:17876603; (Larval:Protruding-mouth, RNA in situ) PMID:17876603
- nap1l4a: (Segmentation:14-19 somites, RNA in situ)
- stau2: (Pharyngula:Prim-5, RNA in situ) PMID:16513105
- kank4: (Hatching:Long-pec, RNA in situ) PMID:27292017
- ptp4a1: (Pharyngula:Prim-5, RNA in situ) PMID:23641863
- auts2a: (Pharyngula:Prim-5, RNA in situ) PMID:23349641; (Larval:Day 5, RNA in situ) PMID:23349641; 2 more
- apoeb: (Larval:Day 4, RNA in situ) PMID:9238027; (Larval:Protruding-mouth, RNA in situ) PMID:38235293
- znf281b: (Pharyngula:Prim-5, RNA in situ); (Pharyngula:High-pec, RNA in situ); 5 more
- ttc27: (Segmentation:14-19 somites, RNA in situ)
- avpr1ab: (Hatching:Long-pec, RNA in situ) PMID:23830982
- spon1b: (Hatching:Long-pec, RNA in situ); (Pharyngula:Prim-15, RNA in situ); 6 more
- camk2n2a (calcium/calmodulin dependent protein kinase II inhibitor 2a): (Pharyngula:Prim-5, RNA in situ) PMID:20925123; (Hatching:Long-pec, RNA in situ) PMID:20925123; 1 more
- prdm12b: (Segmentation:10-13 somites, RNA in situ) PMID:24631215; (Segmentation:14-19 somites, RNA in situ); 1 more
- ptprk: (Pharyngula:High-pec, RNA in situ); (Hatching:Long-pec, RNA in situ)
- edn1: (Hatching:Long-pec, RNA in situ) PMID:10934026
- shank3b: (Hatching:Long-pec, RNA in situ) PMID:25882707
- skia: (Hatching:Long-pec, RNA in situ); (Pharyngula:Prim-25, RNA in situ); 5 more
- fignl1: (Pharyngula:Prim-25, RNA in situ) PMID:33069857; (Pharyngula:Prim-25, RNA in situ) PMID:29535193; 2 more
- drgx: (Segmentation:20-25 somites, RNA in situ) PMID:17045851
- utp4: (Segmentation:14-19 somites, RNA in situ)
- gipc2: (Pharyngula:High-pec, RNA in situ); (Hatching:Long-pec, RNA in situ)
- desi1a (desumoylating isopeptidase 1a): (Segmentation:20-25 somites, RNA in situ); (Segmentation:26+ somites, RNA in situ); 1 more
- csrnp1b: (Segmentation:26+ somites, RNA in situ) PMID:19544579; (Segmentation:14-19 somites, RNA in situ) PMID:19544579; 4 more
- fmnl1b (formin like 1b): (Hatching:Long-pec, RNA in situ) PMID:23072729; (Pharyngula:Prim-5, RNA in situ) PMID:23072729
- pappa2: (Pharyngula:Prim-5, RNA in situ) PMID:25236600
- nolc1 (nucleolar and coiled-body phosphoprotein 1): (Pharyngula:Prim-5, RNA in situ) PMID:22295061
- mpped2: (Pharyngula:Prim-25, RNA in situ); (Segmentation:26+ somites, RNA in situ) PMID:15820136; 1 more
- lgr4 (leucine rich repeat containing G protein-coupled receptor 4): (Pharyngula:Prim-5, RNA in situ) PMID:21570488
- brf1a: (Segmentation:20-25 somites, RNA in situ); (Segmentation:14-19 somites, RNA in situ); 2 more
- appa: (Pharyngula:Prim-25, RNA in situ) PMID:22275008
- gjc4b: (Segmentation:26+ somites, RNA in situ); (Pharyngula:Prim-25, RNA in situ); 4 more
- cdon: (Segmentation:20-25 somites, RNA in situ); (Pharyngula:Prim-25, RNA in situ); 7 more
- snap25a: (Pharyngula:Prim-25, RNA in situ)
- cygb1: (Pharyngula:Prim-5, RNA in situ)
- spon1a: (Pharyngula:Prim-5, RNA in situ) PMID:9441663
- prmt1: (Pharyngula:Prim-5, RNA in situ) PMID:21214862
- mdkb: (Pharyngula:Prim-15, RNA in situ); (Pharyngula:Prim-5, RNA in situ); 2 more
- dnaaf9: (Pharyngula:Prim-15, RNA in situ) PMID:42029186; (Pharyngula:Prim-5, RNA in situ) PMID:42029186
- fgf22: (Pharyngula:Prim-25, RNA in situ) PMID:23789101; (Segmentation:14-19 somites, RNA in situ) PMID:37783119; 6 more

Identifier: ZFA:0000128
Synonyms: mesencephalon
Parent terms: is a anatomical entity; is a multi-tissue structure; part of brain
Child terms with annotated genes: tectal ventricle (32); tegmentum (713); optic tectum (1431); torus longitudinalis (97); torus semicircularis (73); midbrain nucleus (73); region of the nucleus of the medial longitudinal fascicle (2); ventro-caudal cluster (21)
